# spastic tetraplegia, thin corpus callosum, and progressive microcephaly

Organism: Drosophila melanogaster
Source: Alliance of Genome Resources disease annotations
Evidence codes: IEA electronic annotation

An autosomal recessive intellectual developmental disorder characterized by neonatal or infantile onset of spastic tetraplegia, thin corpus callosum, progressive microcephaly, and severely impaired global development that has material basis in homozygous or compound heterozygous mutation in the SLC1A4 gene on chromosome 2p14.

Associated genes (1):
- Eaat1 (Excitatory amino acid transporter 1): implicated via orthology, IEA based on SLC1A4 (Hsa), Slc1a4 (Mmu)

Identifier: DOID:0070537
Synonyms: SLC1A4-related condition; SPASTIC TETRAPLEGIA-THIN CORPUS CALLOSUM-PROGRESSIVE POSTNATAL MICROCEPHALY SYNDROME; SPATCCM
Parent terms: is a autosomal recessive intellectual developmental disorder; is a microcephaly; is a hereditary spastic paraplegia; is a Agenesis of Corpus Callosum
